Organism: Mus musculus (genes given as human orthologs)
Source: Harmonizome dataset MPO Gene-Phenotype Associations
Set type: phenotype
Association: gene-phenotype associations from phenotyping studies of knockout mice
Measurement: association by various assays depending on phenotype

Genes (160):
PIK3CG, NR3C1, PRKCQ, MAVS, WTAP, BATF, SPI1, ZNF335, CD69, FOXP3, CHI3L1, NCKAP1L, ETS1, ITPKB, CADM1, NR1D2, ITGAM, NFE2L2, PTPRC, SIT1, LCP2, DLL1, RASSF2, RUNX1, PAX1,
ITK, CD28, RNF8, IL4R, NFKBIA, TESPA1, ZAP70, RHBDF2, VAV1, BMF, TP53BP1, ELK4, SYTL1, TOX, ITGAL, SPNS2, GRAP2, SIRT2, SGPL1, ESR1, KDELR1, CD83, IFNGR1, CCR7, RORC,
IL17A, CLEC10A, CYLD, RASA3, LIG4, BCL6, RAG1, BCL11A, HLA-DMA, MSI2, PNP, HLA-DQA1, IL5RA, SHCBP1, CCL5, CD3E, RBBP7, LEPR, IL7R, AP1G1, ZBTB7B, MTOR, PTPN2, RAG2, IGHM,
DGKZ, FAS, LEP, PBX1, CYBC1, LAT, CD247, CD84, ASXL1, HLA-DQB1, SETMAR, RASGRP1, TNFSF15, SP3, DOCK8, SHARPIN, CD274, KIAA1549L, FOXN1, GPER1, TGFB1, KAZN, ITGAD, NCR1, CD5,
STK4, RNASE10, RUVBL2, CCR6, DOCK2, DCK, LBR, DIAPH1, LCK, LAIR1, RPL22, JAK3, NFATC2IP, NBN, STAT6, ITGB7, PEDS1, ARID5A, IL21, HNRNPLL, IL2, ARHGEF6, DCLRE1C, ZBTB1, CCR1,
DEF6, HAX1, GIMAP1-GIMAP5, PRKCH, CORO1A, ACP2, CTSV, FBXO7, GPR83, TCF7, RFX5, PLA2G10, CD74, ATM, GCLC, GPR15, EBI3, CD3D, ICOS, TBX21, PRKDC, SH2D1A, CIITA, NKX2-3, SEMA4D,
IL17C, NUP98, IL13, RHOH, CCR2, THEMIS, IL21R, MMP19, CD4, ITFG2

Gene set: decreased cd4-positive, alpha beta t cell number
reduced number of the subset of T lymphocytes that carry the CD4 marker, recognize intravesicular peptides bound to MHC class-II molecules, and turn on antibody production (Mammalian Phenotype Ontology, MP_0008075)
Link: http://www.informatics.jax.org/searches/Phat.cgi?id=MP:0008075
